GO term: interleukin-1 binding
Species: Macaca mulatta
Database: Gene Ontology annotations
Description: Binding to interleukin-1.
Identifier: GO:0019966
Synonyms: IL-1 binding
Parent terms: is a growth factor binding; is a cytokine binding
Child terms with annotated genes: interleukin-1 receptor antagonist activity (1)
Aspect: molecular function
Evidence codes: IEA electronic annotation

Genes annotated directly: enables, IEA (4):
HAX1 IL1R2 NLRP7 TRIM16

Further genes annotated to more specific terms (1):
IL1RN
